venous blood vessel development (GO:0060841)
Mus musculus, miEAA, GO Annotations indirect mature

microRNAs (25):
- mmu-miR-106a-5p
- mmu-miR-1187
- mmu-miR-1198-5p
- mmu-miR-124-3p
- mmu-miR-17-5p
- mmu-miR-20a-5p
- mmu-miR-297a-5p
- mmu-miR-297b-5p
- mmu-miR-297c-5p
- mmu-miR-329-3p
- mmu-miR-362-3p
- mmu-miR-370-3p
- mmu-miR-375-3p
- mmu-miR-466a-5p
- mmu-miR-466d-5p
- mmu-miR-466e-5p
- mmu-miR-466i-3p
- mmu-miR-466i-5p
- mmu-miR-466k
- mmu-miR-466l-5p
- mmu-miR-466p-5p
- mmu-miR-503-5p
- mmu-miR-511-3p
- mmu-miR-669d-5p
- mmu-miR-93-5p
